microRNA set: serine protease inhibitor complex (GO:0097180)
Species: Homo sapiens
Database: miEAA, GO Annotations indirect mature

microRNAs (30):
- hsa-miR-10a-5p
- hsa-miR-124-3p
- hsa-miR-138-5p
- hsa-miR-143-3p
- hsa-miR-145-5p
- hsa-miR-148a-3p
- hsa-miR-192-5p
- hsa-miR-193a-3p
- hsa-miR-193b-3p
- hsa-miR-19a-3p
- hsa-miR-19b-3p
- hsa-miR-204-5p
- hsa-miR-21-5p
- hsa-miR-215-5p
- hsa-miR-218-5p
- hsa-miR-224-5p
- hsa-miR-23b-3p
- hsa-miR-301a-3p
- hsa-miR-30a-5p
- hsa-miR-30b-5p
- hsa-miR-30c-5p
- hsa-miR-30d-5p
- hsa-miR-30e-5p
- hsa-miR-3145-5p
- hsa-miR-335-5p
- hsa-miR-3977
- hsa-miR-486-5p
- hsa-miR-519d-5p
- hsa-miR-6882-5p
- hsa-miR-99a-5p
